Set: PDE2
Organism: Saccharomyces cerevisiae
Source: YeastEnrichr library PPI Hubs BioGRID 2018
Set type: interaction partners of the named gene

Genes (85):
- ABF1 (DNA-binding protein ABF1)
- ABF2 (DNA-binding protein ABF2)
- ACE2 (DNA-binding transcription factor ACE2)
- BUD21 (Bud21p)
- CCR4 (CCR4-NOT core exoribonuclease subunit CCR4)
- CIC1 (Cic1p)
- CRZ1 (DNA-binding transcription factor CRZ1)
- DHH1 (DExD/H-box ATP-dependent RNA helicase DHH1)
- DID2 (Did2p)
- DIG1 (Dig1p)
- DPB4 (DNA polymerase epsilon noncatalytic subunit)
- ECM22 (Ecm22p)
- ESF1 (pre-rRNA-processing protein ESF1)
- GAR1 (H/ACA snoRNP pseudouridylase subunit GAR1)
- GCD11 (translation initiation factor eIF2 subunit gamma)
- GLN3 (nitrogen-responsive transcriptional regulator GLN3)
- HAA1 (Haa1p)
- HHF1 (histone H4)
- HHO1 (histone H1)
- HHT1 (histone H3)
- HMO1 (Hmo1p)
- HPC2 (Hpc2p)
- HTA1 (histone H2A)
- HTA2 (histone H2A)
- HTB1 (histone H2B)
- HTB2 (histone H2B)
- HTZ1 (histone H2AZ)
- IES2 (Ies2p)
- IES4 (Ies4p)
- IES6 (Ies6p)
- IMD3 (IMP dehydrogenase IMD3)
- IMD4 (IMP dehydrogenase IMD4)
- ISW1 (chromatin-remodeling ATPase ISW1)
- LDB7 (Ldb7p)
- LHS1 (Hsp70 family chaperone LHS1)
- MIG1 (transcription factor MIG1)
- MOT3 (Mot3p)
- MSN2 (stress-responsive transcriptional activator MSN2)
- NET1 (Net1p)
- NHP2 (snoRNA-binding protein NHP2)
- NHP6A (high-mobility group nucleosome-binding protein)
- NHP6B (high-mobility group nucleosome-binding protein)
- NNF1 (MIND complex subunit NNF1)
- NOP1 (rRNA methyltransferase NOP1)
- NOP10 (snoRNP complex protein NOP10)
- NOP12 (rRNA-processing protein NOP12)
- NOP16 (Nop16p)
- NOP4 (mRNA-binding ribosome biosynthesis protein NOP4)
- NOP6 (Nop6p)
- NPL6 (Npl6p)
- PDE2 (3',5'-cyclic-nucleotide phosphodiesterase PDE2)
- PHO4 (phosphate-sensing transcription factor PHO4)
- PSE1 (importin PSE1)
- PUF2 (Puf2p)
- PUF3 (mRNA-binding protein PUF3)
- RAP1 (DNA-binding transcription factor RAP1)
- RCK2 (serine/threonine protein kinase RCK2)
- RET1 (DNA-directed RNA polymerase III core subunit RET1)
- RFA1 (replication factor A subunit protein RFA1)
- RGD1 (GTPase-activating protein RGD1)
- RPA12 (DNA-directed RNA polymerase I core subunit RPA12)
- RPA14 (DNA-directed RNA polymerase I subunit RPA14)
- RPC10 (DNA-directed RNA polymerase core subunit RPC10)
- RPC17 (DNA-directed RNA polymerase III subunit RPC17)
- RPC19 (DNA-directed RNA polymerase core subunit RPC19)
- RPC31 (DNA-directed RNA polymerase III subunit C31)
- RPC37 (DNA-directed RNA polymerase III subunit C37)
- RPC40 (DNA-directed RNA polymerase core subunit RPC40)
- RPC53 (DNA-directed RNA polymerase III subunit C53)
- RPL24B (60S ribosomal protein eL24 RPL24B)
- RPO26 (DNA-directed RNA polymerase core subunit RPO26)
- RSC3 (Rsc3p)
- RSC6 (Rsc6p)
- RTT102 (Rtt102p)
- SPT15 (TATA-binding protein)
- SPT16 (chromatin-remodeling protein SPT16)
- SRM1 (Ran guanyl-nucleotide exchange factor)
- SSB2 (Hsp70 family ATPase SSB2)
- SUB1 (chromatin-binding transcription coactivator SUB1)
- SWC5 (Swc5p)
- TAF14 (TATA-binding protein-associated factor TAF14)
- TOA2 (transcription initiation factor IIA subunit gamma)
- VTS1 (Vts1p)
- YKU80 (ATP-dependent DNA helicase YKU80)
- YTA7 (chromatin segregase YTA7)
